Pathway: Intracellular Signalling Through Histamine H2 Receptor and Histamine
Species: Homo sapiens
Database: PathWhiz, Enrichment Map gene sets
Identifier: PW000449

Genes (9):
- CREB1 (cAMP responsive element binding protein 1)
- GNAS (GNAS complex locus)
- GNB1 (G protein subunit beta 1)
- GNGT1 (G protein subunit gamma transducin 1)
- HRH2 (histamine receptor H2)
- PPP1CA (protein phosphatase 1 catalytic subunit alpha)
- PRKACB (protein kinase cAMP-activated catalytic subunit beta)
- ADCY2 (adenylate cyclase 2)
- ESR1 (estrogen receptor 1)
